Set: LINC01815
Species: Homo sapiens
Database: Enrichr library lncHUB lncRNA Co-Expression
Set type: genes whose expression correlates most with the named gene across public RNA-seq samples
Resource: https://amp.pharm.mssm.edu/lnchub/

Genes (100):
- AGBL5 (AGBL carboxypeptidase 5)
- APEX1 (apurinic/apyrimidinic endodeoxyribonuclease 1)
- CCIN (calicin)
- CDH12 (cadherin 12)
- CEBPA (CCAAT enhancer binding protein alpha)
- CENPVL3 (centromere protein V like 3)
- CLDN6 (claudin 6)
- COX7B2 (cytochrome c oxidase subunit 7B2)
- CT55 (cancer/testis antigen 55)
- DNAAF2 (dynein axonemal assembly factor 2)
- DUXA (double homeobox A)
- ERF (ETS2 repressor factor)
- ESPL1 (extra spindle pole bodies like 1, separase)
- FAM218A (family with sequence similarity 218 member A)
- FAM90A1 (family with sequence similarity 90 member A1)
- FBN3 (fibrillin 3)
- FBRSL1 (fibrosin like 1)
- FOXN4 (forkhead box N4)
- FRAS1 (Fraser extracellular matrix complex subunit 1)
- FZD5 (frizzled class receptor 5)
- G0S2 (G0/G1 switch 2)
- GAGE1 (G antigen 1)
- GAGE12B (G antigen 12B)
- GAGE12C (G antigen 12C)
- GAGE12D (G antigen 12D)
- GAGE12E (G antigen 12E)
- GAGE12F (G antigen 12F)
- GAGE12G (G antigen 12G)
- GAGE12H (G antigen 12H)
- GAGE13 (G antigen 13)
- GAGE2A (G antigen 2A)
- GAGE2E (G antigen 2E)
- GBP7 (guanylate binding protein 7)
- GC (GC vitamin D binding protein)
- GCK (glucokinase)
- GPC3 (glypican 3)
- GRM4 (glutamate metabotropic receptor 4)
- GRM6 (glutamate metabotropic receptor 6)
- HIF3A (hypoxia inducible factor 3 subunit alpha)
- IFNA17 (interferon alpha 17)
- IFNA4 (interferon alpha 4)
- IL13 (interleukin 13)
- ISYNA1 (inositol-3-phosphate synthase 1)
- KRTAP20-4 (keratin associated protein 20-4)
- KRTAP5-6 (keratin associated protein 5-6)
- LIPT2 (lipoyl(octanoyl) transferase 2)
- LRRTM1 (leucine rich repeat transmembrane neuronal 1)
- MAEL (maelstrom spermatogenic transposon silencer)
- MAGEC3 (MAGE family member C3)
- MBNL3 (muscleblind like splicing regulator 3)
- MDK (midkine)
- MEST (mesoderm specific transcript)
- MSI1 (musashi RNA binding protein 1)
- MYCN (MYCN proto-oncogene, bHLH transcription factor)
- NAA11 (N-alpha-acetyltransferase 11, NatA catalytic subunit)
- NEURL1 (neuralized E3 ubiquitin protein ligase 1)
- NHLRC1 (NHL repeat containing E3 ubiquitin protein ligase 1)
- NTN3 (netrin 3)
- OR2AT4 (olfactory receptor family 2 subfamily AT member 4)
- OR2J1 (olfactory receptor family 2 subfamily J member 1)
- OR8A1 (olfactory receptor family 8 subfamily A member 1)
- PAGE1 (PAGE family member 1)
- PAGE2 (PAGE family member 2)
- PAGE2B (PAGE family member 2B)
- PLAC1 (placenta associated 1)
- POM121L2 (POM121 transmembrane nucleoporin like 2)
- PSMA8 (proteasome 20S subunit alpha 8)
- REC114 (REC114 meiotic recombination protein)
- RFPL4B (ret finger protein like 4B)
- RHOXF2 (Rhox homeobox family member 2)
- RHOXF2B (Rhox homeobox family member 2B)
- SARS2 (seryl-tRNA synthetase 2, mitochondrial)
- SBK1 (SH3 domain binding kinase 1)
- SEMA4G (semaphorin 4G)
- SFT2D3 (SFT2 domain containing 3)
- SLC25A33 (solute carrier family 25 member 33)
- SLCO6A1 (solute carrier organic anion transporter family member 6A1)
- SMARCD1 (SWI/SNF related BAF chromatin remodeling complex subunit D1)
- SOX17 (SRY-box transcription factor 17)
- SPATA31D1 (SPATA31 subfamily D member 1)
- SSX1 (SSX family member 1)
- SSX3 (SSX family member 3)
- SSX4 (SSX family member 4)
- SSX4B (SSX family member 4B)
- SSX5 (SSX family member 5)
- SSX7 (SSX family member 7)
- STARD6 (StAR related lipid transfer domain containing 6)
- SUMO4 (small ubiquitin like modifier 4)
- TEDC2 (tubulin epsilon and delta complex 2)
- TRIM28 (tripartite motif containing 28)
- TSPYL6 (TSPY like 6)
- TUBA3C (tubulin alpha 3c)
- WNT8B (Wnt family member 8B)
- WT1 (WT1 transcription factor)
- ZIC1 (Zic family zinc finger 1)
- ZIC4 (Zic family zinc finger 4)
- ZNF384 (zinc finger protein 384)
- ZNF423 (zinc finger protein 423)
- ZNF574 (zinc finger protein 574)
- ZNF679 (zinc finger protein 679)
